# chemical compound accumulation: increased (spermidine)

Organism: Nakaseomyces glabratus CBS 138
Source: Candida Genome Database phenotype annotations

Genes whose perturbation gives this phenotype (1):
- TPO4 (Tpo4p): null, haploid, classical genetics PMID:33573089

Parent terms: is a chemical compound accumulation: increased
